Gene set: REACTOME_REGULATION_OF_PD_L1_CD274_TRANSCRIPTION
Species: Homo sapiens
Database: MSigDB 2026.2.Hs, Reactome pathways
Description: Regulation of PD-L1(CD274) transcription
Exact source: R-HSA-9909649

Members (101):
ASH2L ATF3 BRD4 CD274 CREBBP CTNNB1 DPY30 EED EP300 EPAS1 EZH2 FOS FOSB H2AB1 H2AC14 H2AC18 H2AC19 H2AC20 H2AC4 H2AC6 H2AC7 H2AC8 H2AJ H2AX H2AZ2
H2BC1 H2BC10 H2BC11 H2BC12 H2BC12L H2BC13 H2BC14 H2BC15 H2BC17 H2BC21 H2BC26 H2BC3 H2BC4 H2BC5 H2BC6 H2BC7 H2BC8 H2BC9 H3-3A H3-3B H3C1 H3C10 H3C11 H3C12 H3C13
H3C14 H3C15 H3C2 H3C3 H3C4 H3C6 H3C7 H3C8 H4C1 H4C11 H4C12 H4C13 H4C14 H4C15 H4C16 H4C2 H4C3 H4C4 H4C5 H4C6 H4C8 H4C9 HIF1A IRF1 JUN
JUND KMT2A KMT2C LEF1 MYC MYCN NFE2L2 NFKB1 NFKB2 RBBP4 RBBP5 RBBP7 RELA STAT1 STAT3 SUZ12 TCF7 TCF7L1 TCF7L2 TEAD1 TEAD2 TEAD3 TEAD4 WDR5 WWTR1
YAP1
